Phenotype: Retinoschisis
Organism: Homo sapiens
Source: Human Phenotype Ontology gene annotations
Splitting of the neuroretinal layers of the retina.
Identifier: HP:0030502
Parent terms: is a Abnormal retinal morphology
Child terms with annotated genes: Foveoschisis (2)

Genes with this phenotype in their diseases (6):
- ACTG1 (actin gamma 1): Baraitser-Winter cerebrofrontofacial syndrome (ORPHA:2995, frequent)
- GFPT1 (glutamine--fructose-6-phosphate transaminase 1): congenital myasthenic syndrome 12 (OMIM:610542, 2/4)
- ACTB (actin beta): Baraitser-Winter cerebrofrontofacial syndrome (ORPHA:2995, frequent)
- CLCN2 (chloride voltage-gated channel 2): leukoencephalopathy with mild cerebellar ataxia and white matter edema (OMIM:615651, 1/6)
- RS1 (retinoschisin 1): X-linked retinoschisis (ORPHA:792, very frequent); X-linked retinoschisis (OMIM:312700)
- NR2E3 (nuclear receptor subfamily 2 group E member 3): enhanced S-cone syndrome (OMIM:268100)

Further genes annotated to more specific terms (2):
MFRP, OAT
